Organism: Homo sapiens
Source: Harmonizome dataset TISSUES Text-mining Tissue Protein Expression Evidence Scores
Set type: tissue
Association: protein-tissue associations from automated text-mining of biomedical literature
Measurement: association by text-mining

Genes (9):
- GANAB (glucosidase II alpha subunit)
- GANC (glucosidase alpha, neutral C)
- MANBA (mannosidase beta)
- HMGA1 (high mobility group AT-hook 1)
- GAA (alpha glucosidase)
- HSD11B2 (hydroxysteroid 11-beta dehydrogenase 2)
- CYP1A1 (cytochrome P450 family 1 subfamily A member 1)
- FGF1 (fibroblast growth factor 1)
- MGAM (maltase-glucoamylase)

Set: perisperm
The nutritive tissue that is derived from the nucleus and surrounds the embryo of the seed. (BRENDA Tissue and Enzyme Source Ontology, BTO_0001029)
